flurbiprofen pharmacodynamics pathway
Rattus norvegicus, Rat Genome Database Pathway Ontology annotations

The pathway of flurbiprofen-target interaction and of the biochemical or physiological responses to drug. The drug is used in the treatment of arthritis and dental pain and also as a pre-operative solution.  Genetic variations can cause differences in the response of the organism to the drug.

Identifier: PW:0002524
Parent terms: is a flurbiprofen drug pathway
Evidence codes: ISO sequence orthology

Genes annotated directly: ISO from SMPDB (27):
Akr1c3, Alox12, Alox12b, Alox15, Alox15b, Alox5, Cbr1, Cyp2b3, Cyp2c79, Cyp2e1, Cyp2j4, Cyp2u1, Cyp4f18, Cyp4f6, Ephx2, Ggt1, Gpx1, Lta4h, Ltc4s, Pla2g4b, Prxl2b, Ptgds, Ptges, Ptgis, Ptgs1,
Ptgs2, Tbxas1
